PLS3 (Homo sapiens): relations recorded in curated interaction databases

PLS3 interacts with AAR2 (BioGRID) [PMID 28515276]; ABCE1 (BioGRID) [PMID 35831314]; ACTB (IntAct/BioGRID) [PMID 26496610, 34079125, 35831314]; ACTC1 (BioGRID) [PMID 30890647]; ADRM1 (BioGRID) [PMID 35831314]; AHCY (IntAct) [PMID 28877994]; AIMP1 (BioGRID) [PMID 35831314]; ALDH9A1 (BioGRID) [PMID 35831314]; ANXA5 (IntAct/BioGRID) [PMID 27173435]; ANXA6 (BioGRID) [PMID 22863883]; APP (BioGRID) [PMID 21832049]; ARHGAP24 (BioGRID) [PMID 36168627]; ARHGDIA (BioGRID) [PMID 26344197]; ARHGEF16 (BioGRID) [PMID 35831314]; ARHGEF2 (BioGRID) [PMID 29089450]; ATXN2 (IntAct/HPRD) [PMID 16115810]; BAG1 (BioGRID) [PMID 34428256]; BAP1 (BioGRID) [PMID 35446349]; BICD2 (BioGRID) [PMID 28718761]; BIRC3 (BioGRID) [PMID 30948266]; CAPZB (BioGRID) [PMID 35271311]; CAST (BioGRID) [PMID 35831314]; CBL (BioGRID) [PMID 36470425]; CCNF (BioGRID) [PMID 36114006]; CCR1 (BioGRID) [PMID 33961781].
PLS3 interacts with CCT3 (BioGRID) [PMID 35831314]; CCT5 (BioGRID) [PMID 35831314]; CCT8 (BioGRID) [PMID 35831314]; CD274 (BioGRID) [PMID 32941674]; CDK9 (BioGRID) [PMID 26209609]; CFTR (IntAct) [PMID 26618866, 29924966, 36012204]; CHMP4B (BioGRID) [PMID 31586073]; CIT (BioGRID) [PMID 31586073]; CKAP5 (BioGRID) [PMID 35831314]; CLNS1A (BioGRID) [PMID 22939629]; CNBP (BioGRID) [PMID 35831314]; CNR2 (IntAct/BioGRID) [PMID 31616248]; CTNNA1 (BioGRID) [PMID 35831314]; CTTN (IntAct) [PMID 28877994]; CUL5 (IntAct/BioGRID) [PMID 21145461]; DCAF15 (BioGRID) [PMID 31452512]; DDX1 (BioGRID) [PMID 35831314]; DLD (IntAct/BioGRID) [PMID 29128334]; DLGAP4 (BioGRID) [PMID 35831314]; DNAJB14 (BioGRID) [PMID 33957083]; DNAJC7 (BioGRID) [PMID 35831314]; DNM1L (IntAct/BioGRID) [PMID 29128334]; DPYSL2 (BioGRID) [PMID 35831314]; DYRK1A (BioGRID) [PMID 30979931]; ECT2 (BioGRID) [PMID 31586073].
PLS3 interacts with EFTUD2 (BioGRID) [PMID 28515276]; EGFR (BioGRID) [PMID 24797263]; EIF1B (IntAct) [PMID 17353931]; EIF4B (BioGRID) [PMID 35831314]; ELAVL1 (BioGRID) [PMID 35831314]; ELOC (BioGRID) [PMID 35831314]; ENO2 (BioGRID) [PMID 26344197]; EPHA7 (IntAct/BioGRID) [PMID 35384245]; EPRS1 (BioGRID) [PMID 35831314]; ERO1A (BioGRID) [PMID 35831314]; ESR1 (IntAct/BioGRID) [PMID 31527615]; EWSR1 (BioGRID) [PMID 24999758]; EZR (IntAct/BioGRID) [PMID 26344197, 29568061]; FAF1 (BioGRID) [PMID 28443643]; FANCD2 (BioGRID) [PMID 31180492]; FASN (BioGRID) [PMID 35831314]; FDPS (BioGRID) [PMID 22863883, 35831314]; FGFR1 (IntAct/BioGRID) [PMID 35384245]; FKBP14 (BioGRID) [PMID 26344197]; FKBP4 (BioGRID) [PMID 35831314]; FLNB (BioGRID) [PMID 35831314]; FLNC (BioGRID) [PMID 35831314]; FNDC5 (BioGRID) [PMID 33961781]; FTSJ1 (IntAct) [PMID 17353931]; G6PD (BioGRID) [PMID 35831314].
PLS3 interacts with GABARAPL1 (IntAct) [PMID 20562859]; GANAB (BioGRID) [PMID 35831314]; GARS1 (BioGRID) [PMID 35831314]; GART (BioGRID) [PMID 35831314]; GBF1 (BioGRID) [PMID 31519766]; GET4 (BioGRID) [PMID 35831314]; GLB1 (BioGRID) [PMID 35831314]; GLS (BioGRID) [PMID 35831314]; GPI (IntAct/BioGRID) [PMID 27173435]; GRB2 (IntAct) [PMID 12577067]; HAPSTR1 (BioGRID) [PMID 35776542]; HARS1 (BioGRID) [PMID 26344197]; HDGF (BioGRID) [PMID 21907836]; HEXIM1 (BioGRID) [PMID 29845934]; HLA-B (IntAct/BioGRID) [PMID 17353931]; HNRNPF (IntAct/BioGRID) [PMID 32938453, 35831314]; HNRNPH1 (BioGRID) [PMID 35831314]; HNRNPH2 (IntAct) [PMID 32938453]; HSPA5 (BioGRID) [PMID 36042349]; HSPA8 (BioGRID) [PMID 35831314]; HSPE1 (BioGRID) [PMID 26344197]; IARS1 (BioGRID) [PMID 35831314]; IFI16 (BioGRID) [PMID 25665578]; IKBKE (IntAct/BioGRID) [PMID 17353931]; IMPA2 (IntAct/BioGRID) [PMID 30833792].
PLS3 interacts with INSIG2 (BioGRID) [PMID 32322062]; IPO5 (BioGRID) [PMID 35831314]; ISG15 (BioGRID) [PMID 16009940]; KCTD10 (BioGRID) [PMID 31280863]; KIF14 (BioGRID) [PMID 31586073]; KLHL23 (IntAct/BioGRID) [PMID 28514442, 33961781]; KRT18 (BioGRID) [PMID 35831314]; LARP1 (BioGRID) [PMID 35831314]; LCP1 (IntAct/BioGRID/HPRD) [PMID 16115810, 28514442, 33961781]; LGALS9 (BioGRID) [PMID 31995728]; LMTK3 (IntAct/BioGRID) [PMID 35384245]; LOXL2 (BioGRID) [PMID 31409639]; LRRK2 (IntAct/BioGRID) [PMID 31046837]; LUZP4 (BioGRID) [PMID 25662211]; MAPK13 (IntAct) [PMID 19135240]; MAPKAPK3 (BioGRID) [PMID 35831314]; MARS1 (BioGRID) [PMID 35831314]; MDP1 (BioGRID) [PMID 28675297]; MNDA (IntAct/BioGRID) [PMID 25665578]; MSN (BioGRID) [PMID 26344197, 35831314]; MSX2 (BioGRID) [PMID 35356984]; MTHFD1 (BioGRID) [PMID 35831314]; MYO5A (BioGRID) [PMID 26344197]; NANS (IntAct/BioGRID) [PMID 27173435]; NAPA (IntAct) [PMID 28877994].
PLS3 interacts with NAPG (IntAct) [PMID 28877994]; NBR1 (BioGRID) [PMID 33545068]; NFKB1 (IntAct) [PMID 20195357]; NINL (BioGRID) [PMID 26485645]; NRAS (BioGRID) [PMID 35831314]; NTRK1 (BioGRID) [PMID 25921289]; NUDCD2 (BioGRID) [PMID 32665550]; NUPR1 (BioGRID) [PMID 32780723]; OGT (BioGRID) [PMID 32994395]; OTUB1 (IntAct) [PMID 26752685]; PA2G4 (IntAct/BioGRID) [PMID 27173435]; PABPC1 (BioGRID) [PMID 35831314]; PAFAH1B2 (IntAct) [PMID 20360068]; PDIA3 (BioGRID) [PMID 35831314]; PDPK1 (BioGRID) [PMID 35831314]; PFKL (BioGRID) [PMID 35831314]; PHGDH (IntAct) [PMID 28877994]; PHPT1 (BioGRID) [PMID 28675297]; PIAS1 (BioGRID) [PMID 34537242]; PIGT (BioGRID) [PMID 33961781]; PIH1D1 (BioGRID) [PMID 28515276]; PINK1 (BioGRID) [PMID 31300519]; PLEC (BioGRID) [PMID 35831314]; PLEKHA4 (BioGRID) [PMID 31091453]; PLEKHA7 (IntAct) [PMID 28877994].
PLS3 interacts with PLS1 (IntAct/BioGRID) [PMID 28514442, 33961781]; PPA1 (IntAct/BioGRID) [PMID 27173435]; PPP1R12A (BioGRID) [PMID 35831314]; PPP2R1A (BioGRID) [PMID 35831314]; PPP2R5D (BioGRID) [PMID 35831314]; PRKACA (BioGRID) [PMID 35831314]; PRKAR1A (BioGRID) [PMID 35831314]; PRKCD (BioGRID) [PMID 35831314]; PRKN (BioGRID) [PMID 32929329, 35256949]; PRMT1 (BioGRID) [PMID 34728620]; PRPF8 (BioGRID) [PMID 28515276]; PRRC2C (BioGRID) [PMID 35831314]; PSMC3 (BioGRID) [PMID 35831314]; PSMC6 (BioGRID) [PMID 35831314]; PSMD11 (BioGRID) [PMID 35831314]; PSMD12 (BioGRID) [PMID 35831314]; PSMD13 (BioGRID) [PMID 35831314]; PSMD14 (BioGRID) [PMID 35831314]; PSMD6 (BioGRID) [PMID 22939629]; PTBP3 (IntAct) [PMID 22575643]; PYHIN1 (BioGRID) [PMID 25665578]; RAB11A (BioGRID) [PMID 37232246]; RAF1 (BioGRID) [PMID 36244648]; RANBP1 (BioGRID) [PMID 22863883]; RBMX (BioGRID) [PMID 35831314].
PLS3 interacts with RBX1 (BioGRID) [PMID 35831314]; RDX (BioGRID) [PMID 26344197]; RECQL (BioGRID) [PMID 35831314]; RECQL4 (BioGRID) [PMID 29229926]; RIN3 (IntAct/BioGRID) [PMID 32552912]; RPN1 (IntAct) [PMID 28877994]; RPRD1B (IntAct) [PMID 28877994]; RPSA (IntAct) [PMID 28877994]; RRBP1 (IntAct/BioGRID) [PMID 28877994, 35831314]; RSPRY1 (IntAct) [PMID 28877994]; RTCB (BioGRID) [PMID 35831314]; S100A2 (BioGRID) [PMID 35831314]; SAFB (IntAct) [PMID 28877994]; SDC4 (IntAct) [PMID 28877994]; SEC13 (IntAct) [PMID 28877994]; SEC23A (IntAct) [PMID 28877994]; SEC23B (IntAct) [PMID 28877994]; SEC24C (IntAct) [PMID 28877994]; SEC31A (BioGRID) [PMID 35831314]; SEH1L (IntAct) [PMID 28877994]; SEMA7A (IntAct) [PMID 28877994]; SEPHS1 (IntAct) [PMID 28877994]; SEPTIN2 (IntAct) [PMID 28877994]; SEPTIN7 (IntAct) [PMID 28877994]; SEPTIN9 (BioGRID) [PMID 35831314].
PLS3 interacts with SERPINH1 (IntAct) [PMID 28877994]; SET (IntAct) [PMID 28877994]; SETD1A (IntAct) [PMID 28877994]; SF1 (IntAct) [PMID 28877994]; SF3B2 (BioGRID) [PMID 35831314]; SFPQ (IntAct) [PMID 28877994]; SGF29 (IntAct) [PMID 28877994]; SGTA (IntAct) [PMID 28877994]; SH3BGRL (IntAct/BioGRID) [PMID 31980649]; SH3GL1 (IntAct) [PMID 28877994]; SH3KBP1 (IntAct) [PMID 28877994]; SHC1 (BioGRID) [PMID 26344197]; SHKBP1 (IntAct) [PMID 28877994]; SIPA1L3 (IntAct) [PMID 28877994]; SLBP (IntAct) [PMID 28877994]; SLX4 (IntAct) [PMID 19596235]; SMN1 (IntAct) [PMID 28877994, 32938453]; SMN2 (IntAct) [PMID 28877994, 32938453]; SMTN (IntAct) [PMID 28877994]; SND1 (IntAct/BioGRID) [PMID 27173435]; SNRNP70 (IntAct) [PMID 28877994]; SNRPB2 (IntAct/BioGRID) [PMID 27173435]; SNW1 (IntAct) [PMID 28877994]; SNX3 (BioGRID) [PMID 22939629]; SNX9 (IntAct) [PMID 28877994].
PLS3 interacts with SOD1 (BioGRID) [PMID 22939629]; SORBS1 (IntAct) [PMID 28877994]; SORBS2 (IntAct) [PMID 28877994]; SORD (BioGRID) [PMID 22863883]; SOX2 (BioGRID) [PMID 34732716]; SPINT1 (IntAct) [PMID 28877994]; SPTAN1 (IntAct) [PMID 28877994]; SPTBN1 (IntAct) [PMID 28877994]; SQSTM1 (IntAct) [PMID 28877994]; SRC (IntAct) [PMID 28877994]; SRRM2 (IntAct) [PMID 28877994]; SRRT (IntAct) [PMID 28877994]; SSR1 (IntAct) [PMID 28877994]; STAU1 (BioGRID) [PMID 23125841]; STIP1 (BioGRID) [PMID 26344197, 33239621]; STOML2 (IntAct) [PMID 28877994]; STON2 (IntAct) [PMID 28877994]; TAGLN (BioGRID) [PMID 26344197]; TAGLN2 (BioGRID) [PMID 26344197]; TALDO1 (BioGRID) [PMID 22863883]; TCP1 (BioGRID) [PMID 35831314]; TENT5C (BioGRID) [PMID 32963011]; TGOLN2 (BioGRID) [PMID 35696571]; THG1L (BioGRID) [PMID 22939629]; THOP1 (BioGRID) [PMID 22863883].
PLS3 interacts with TKT (BioGRID) [PMID 26344197]; TLN1 (BioGRID) [PMID 35831314]; TNFRSF10D (IntAct) [PMID 17353931]; TOMM70 (IntAct) [PMID 32838362]; TP63 (IntAct/BioGRID) [PMID 20085233]; TRAP1 (IntAct/BioGRID) [PMID 27173435]; TRIM33 (BioGRID) [PMID 36261009]; TRIM67 (BioGRID) [PMID 36215168]; TUFM (BioGRID) [PMID 35831314]; TXNDC5 (BioGRID) [PMID 35831314]; TXNIP (BioGRID) [PMID 29378950]; TXNRD1 (BioGRID) [PMID 22939629]; TYMS (BioGRID) [PMID 22863883]; UBE2M (BioGRID) [PMID 28581483]; UBE2N (IntAct/BioGRID) [PMID 27173435]; UBE2O (BioGRID) [PMID 36273042]; UFD1 (BioGRID) [PMID 26389662]; UFL1 (BioGRID) [PMID 32807901]; UNK (BioGRID) [PMID 25737280]; USP14 (BioGRID) [PMID 30425250]; VCP (BioGRID) [PMID 35562734]; VHL (IntAct) [PMID 17353931]; WARS1 (BioGRID) [PMID 35831314]; WDR5 (BioGRID) [PMID 35831314]; ZFP36L2 (BioGRID) [PMID 29449217].
PLS3 interacts with ZRANB1 (BioGRID) [PMID 35944360].